# SIX5 (SIX homeobox 5)

Organism: Homo sapiens
Source: ChEA3 tissue library, prostate
Content: genes co-expressed with the factor in samples of this tissue

Co-expressed genes (300):
NUCB1, TEPSIN, LZTS2, INAFM1, SH2B1, GLIS2, CIC, SORBS3, SUN2, NOP53, DMPK, SMO, CASKIN2, ZNF316, PLXNB2, SLX1A, NEURL1B, LMF2, WDR81, ZSWIM9, STRN4, DAB2IP, TRIOBP, HDAC5, USF2,
ERF, MRC2, PRR12, ZMIZ2, RAB11B, ZBTB4, GRAMD1A, NLGN2, MYL9, SSH3, ATF6B, IRF2BP1, RP11-958N24.1, CFAP410, USP20, BET1L, CLCN7, SLC9A3, PCED1A, SGSM2, SLC2A4RG, BAHD1, PIP5K1C, ZBED1, ORAI3,
ZNF865, TNRC18, ANAPC2, OGFR, FBRS, YPEL3, CRAMP1, MEGF8, TAF1C, RAPGEF1, INPP5E, KMT2B, FAM193B, TP53I13, ST6GALNAC6, MED25, MTSS2, PPP1R37, LAMA5, DMWD, SLC45A4, CCDC97, IER2, NECTIN2, LTBP2,
ARHGEF1, GAS6, VPS9D1, PRKD2, DGCR2, EDC4, MAN2A2, FXYD2, FBXL19, FZR1, TBC1D17, EML3, PCDHGC3, PPP1R9B, MRGPRF, NOTCH3, SLC24A3, CAMTA2, BCR, ARHGEF17, ZC3H4, NOXA1, TSPAN9, EYA2, SLC12A4,
PNPLA2, MIGA2, PLXNB1, CSPG4, ZER1, CYB5R3, D2HGDH, RNF44, BCAM, CORO6, OS9, COL18A1, FOXP4, EHMT2, RNF31, MTA1, MAP1LC3A, COL5A1, TEAD3, RFX1, PHF1, CHADL, ANKRD9, CBX7, RAB40C,
NISCH, GIGYF1, GSN, SYMPK, TRIM8, HLA-C, SPNS1, DLGAP4, FHIP2B, RAB43, RHBDF1, ARSA, SETD1B, ULK1, CADM4, PPP1R13L, TMEM94, HMCN2, RP11-274B21.3, LTBP4, RABL6, CLASRP, RING1, PTOV1, ARHGAP33,
CAMSAP3, PKD1, PLD3, PACS2, NAA60, PTPN23, GHDC, BAHCC1, TSC22D4, FBLN1, NOTCH1, GPS2, SCAF1, FOXC2, PBX2, ILK, PKD1P1, ADCY6, E2F4, TUBGCP6, FLOT2, RXRB, CTDSP2, RNF166, LSS,
POMT1, PLXNA3, ZNF219, UCKL1, NATD1, CAPN5, ABL1, PML, PKD1P6, CDC42EP4, FURIN, LMOD1, LZTR1, GAK, MBD6, PLEKHH3, ENG, SETD1A, PDPR, PLD2, FCGRT, PIGQ, TCIRG1, INPPL1, REXO1,
SRF, ABHD16A, TMEM259, CLPTM1, DDR1, MLLT6, BICRA, CYTH2, ZNF341, NPDC1, DVL3, GNPTG, DHX34, MOB2, ZC3H7B, NEURL4, SPPL2B, LRP10, SORCS2, TAPBPL, RYR1, TLE5, ZNF710, SPSB3, ARFGAP2,
MAN2C1, HOXA7, PGAP3, DLL1, BCL9L, TSC2, FBXO46, IGFBP7, ANKRD20A18P, HGS, EGLN2, MRTFA, TECPR2, VWF, TBC1D2B, ADGRA2, ZNF629, GGT7, SGSM3, ZFTA, CGB7, RARA, ARHGAP1, CTSD, SYNGR1,
CST3, RHOT2, SNRNP70, TYK2, ARFGAP1, CUL9, RFNG, MEX3D, CTDSP1, DTX3, SLX1B, TESK1, RUSC2, SLC39A13, PPP6R2, MINK1, CDIPT, EXOC3, RPL18, SBF1, PIEZO1, CENPT, DEF8, EFS, POM121L9P,
CSPG4P11, ZBTB47, HOXA3, MAP2K7, ARAP1, SLC35H1, DND1P1, LGALS9, MN1, CRAT, TOB2, E4F1, TPSAB1, CEP170B, VIPR2, P2RY8, MGAT1, FLYWCH1, PHF2, RGL2, CICP4, ARMC5, PLIN4, PALM, LIME1
